Activated T helper 1 cell, Breast, Breast Cancer
Mus musculus, CellMarker 2.0

Papers: Inhibition of Hedgehog signaling reprograms the dysfunctional immune microenvironment in breast cancer. Oncoimmunology 2019 (PMID 30723576)
Tissue: Breast
Condition: Breast Cancer

Marker genes (3):
- IFN-γ: experiment (PMID 30723576)
- Cd4 (CD4 antigen): experiment (PMID 30723576)
- Cd3e (CD3 antigen, epsilon polypeptide): reported as CD3; experiment (PMID 30723576)
